Organism: Gallus gallus
Source: Gene Ontology annotations
Aspect: biological process
Evidence codes: IBA biological aspect of ancestor; IEA electronic annotation

Genes annotated directly (1):
- FERMT3 (FERM domain containing kindlin 3): involved in, IBA; IEA

Genes annotated directly: involved in, IEA (6):
- FN1 (fibronectin 1)
- COL16A1 (collagen type XVI alpha 1 chain)
- ITGB1BP1
- FERMT2 (fermitin family member 2)
- KRIT1 (KRIT1, ankyrin repeat containing)
- MZB1 (marginal zone B and B1 cell specific protein)

GO term: integrin activation
The aggregation, arrangement and bonding together of an integrin, a heterodimeric adhesion receptor formed by the non-covalent association of particular alpha and beta subunits, that lead to the increased affinity of the integrin for its extracellular ligands.
Identifier: GO:0033622
Synonyms: integrin complex activation; integrin complex assembly
Parent terms: is a protein-containing complex assembly
